# tgfbr2

Organism: Homo sapiens
Source: Harmonizome dataset GeneRIF Biological Term Annotations
Set type: biological term
Association: gene-biological term associations from literature-supported statements describing functions of genes
Measurement: association by literature curation

transforming growth factor, beta receptor II (70/80kDa). This gene encodes a member of the Ser/Thr protein kinase family and the TGFB receptor subfamily. The encoded protein is a transmembrane protein that has a protein kinase domain, forms a heterodimeric complex with another receptor protein, and binds TGF-beta. This receptor/ligand complex phosphorylates proteins, which then enter the nucleus and regulate the transcription of a subset of genes related to cell proliferation. Mutations in this gene have been associated with Marfan Syndrome, Loeys-Deitz Aortic Aneurysm Syndrome, and the development of various types of tumors. Alternatively spliced transcript variants encoding different isoforms have been characterized. [provided by RefSeq, Jul 2008] (NCBI Entrez Gene Database, 7048)

Genes (24):
ACTA2, ACVR2A, ACVRL1, AR, ASTE1, CDH1, CEBPA, CEBPB, FBN1, IGFBP3, IQGAP1, MIR106A, MIR20A, MIR21, MIR655, MIR93, PTH1R, SPP1, TAF1B, TGFB1, TGFBR1, TGFBR2, TMEM158, ZEB1
